Organism: Mus musculus
Source: Mouse Genome Informatics, Mammalian Phenotype annotations of single-gene genotypes

Genes whose perturbation gives this phenotype (2):
- BC004004 (cDNA sequence BC004004): BC004004<em1Nju>/BC004004<em1Nju> PMID:35820707
- Sesn2 (sestrin 2): Sesn2<Gt(W077E06)Wrst>/Sesn2<Gt(W077E06)Wrst> PMID:20106877

Phenotype: decreased lung fibroblast proliferation
reduction in the expansion rate of a lung fibroblast cell population by cell division
Identifier: MP:0011807
Parent terms: is a decreased fibroblast proliferation
